Organism: Homo sapiens
Source: DSigDB
Evidence: approved drug, ChEMBL activity

Targets (2):
- NFE2L2 (NFE2 like bZIP transcription factor 2): Potency 9200.0 nM
- NFKB1 (nuclear factor kappa B subunit 1): Potency 5623.4 nM

Compound: baclofen
